# Abnormal Cone Electrophysiology MP:0004022

Organism: Mus musculus
Source: Enrichr library MGI Mammalian Phenotype Level 4 2024
Set type: genes associated with a phenotype
Resource: http://www.informatics.jax.org/

Genes (92):
Clcn2, Asrgl1, Cacna1f, Gnao1, Crx, Rp1l1, Cplx3, Rp2, Nmnat1, Lrit3, Fkrp, Lca5, Cnga3, Grn, Impg2, Gnat2, Reln, Lrit1, Gnat1, Rho, Tlcd3b, Ccdc66, Rp1, Lrp5, Vsx1,
Pcdh15, E2f1, Trpm1, Cerkl, C1qtnf5, Pcare, Bbs4, Agtpbp1, Prom1, Vldlr, Atp8a2, Pde6b, Gnb3, Adgrv1, Cabp4, Cacna2d4, Acta2, Irx6, Saxo6, Eml1, Otx2, Pde6c, Rorb, Tshr, Egflam,
Whrn, Mertk, Glra1, Opn1sw, Lpcat1, Stra6, MIR124-1, Spata7, Prph2, Rpgr, Hcar1, Pde6d, Prickle3, Pitx2, Cfap418, Nxnl1, Grm6, Rs1, Bsg, THUMPD3-AS1, Dab1, Gpr179, Thrb, Bbs1, Nrl,
Nr2e3, Gucy2d, Rpe65, Rpgrip1, Unc13b, Kcnb1, Tubgcp4, Rtbdn, Rgs11, Kcnv2, MIR124-1HG, Syne2, Elovl4, Fscn2, Cngb3, Guca1a, Tulp1
